IQCF5 (Homo sapiens): relations recorded in curated interaction databases

IQCF5 interacts with HMGB4 (IntAct/BioGRID) [PMID 30021884]; USP8 (IntAct/BioGRID) [PMID 30021884].